Organism: Mus musculus
Source: Alliance of Genome Resources disease annotations
Evidence codes: IEA electronic annotation

Associated genes (1):
- Kmt2b (lysine (K)-specific methyltransferase 2B): implicated via orthology, IEA based on KMT2B (Hsa)

Disease: autosomal dominant intellectual developmental disorder 68
An autosomal dominant intellectual developmental disorder characterized by developmental delay/intellectual disability, primary autosomal recessive microcephaly, poor growth, feeding difficulties, and dysmorphic features that has material basis in heterozygous mutation in the KMT2B gene on chromosome 19q13.
Identifier: DOID:0061041
Synonyms: autosomal dominant mental retardation 68; MRD68
Parent terms: is a autosomal dominant intellectual developmental disorder
